# GTPase binding

Organism: Homo sapiens
Source: Harmonizome dataset GO Molecular Function Annotations 2025
Set type: molecular function
Association: gene-molecular function associations from curated gene annotations
Measurement: association by literature curation

Interacting selectively and non-covalently with a GTPase, any enzyme that catalyzes the hydrolysis of GTP. (Gene Ontology, GO_0051020)

Genes (226):
ABCA1, ABI2, AFDN, AIMP1, AKAP13, ALS2, ALS2CL, AMBRA1, ANKFY1, ANKRD27, AP1G1, AP3M1, ARFIP2, ARHGAP1, ARHGDIB, ARHGEF16, ARHGEF2, ATG14, ATG16L1, ATP6AP1, BECN1, BICD1, BICD2, BICDL1, BIRC5,
BNIP3, BRAF, BRK1, C15orf62, C9orf72, CAV1, CCDC186, CDC42EP1, CDC42EP2, CDC42EP3, CDC42EP4, CDC42EP5, CDKL5, CHML, CIB1, CIMAP3, CYFIP1, CYRIB, DAPK3, DENND10, DENND5A, DENND5B, DEPDC5, DMXL2, DNM1L,
DOCK1, DOCK2, DOCK3, DOCK4, DOCK5, DOCK7, DVL3, EHD1, ENO1, EPRS1, EPS8, ERC1, EVI5, EVI5L, EXOC2, EXOC5, EXOC8, EXPH5, FGD1, FGD2, FGD3, FGD4, FGD5, FGD6, FLNA,
FMNL1, FNBP1L, GAPVD1, GARRE1, GCC1, GCC2, GGA1, GGA2, GGA3, GIT1, GIT2, GNB1, GNB2, GNB3, GOLGA4, GOLGA8B, HACE1, HPS4, HPS6, HSP90AA1, IARS1, IFT20, IQGAP1, IQGAP2, KCTD13,
KIF3A, KIF3B, KNTC1, LAMTOR1, LRRK2, LSM2, LZTR1, MAPKAP1, MARCHF5, MICALL1, MLPH, MPZ, MTSS2, MYCBP2, MYO1E, MYO5A, MYO5B, MYO9B, NCKAP1, NDRG1, NGFR, NOX1, NOXA1, NPC1L1, NUTF2,
OCRL, ODF2, PARD6A, PDE6D, PEX5, PEX5L, PICALM, PIH1D2, PKN1, PKN2, PLCE1, PLEKHG1, PLEKHG2, PLEKHG3, PPP6R1, PRICKLE1, RAB11FIP3, RAB11FIP4, RAB29, RAB34, RAB3GAP1, RAB3GAP2, RAB8A, RABGAP1, RABGAP1L,
RABGEF1, RABGGTA, RABGGTB, RADIL, RANBP1, RANBP2, RANBP3, RANBP9, RANGAP1, RANGRF, RAP1GAP, RAPGEF4, RAPGEF6, RASIP1, RCC1, RCC2, REPS1, RGPD1, RGPD8, RHOBTB3, RHOH, RIC1, RILPL1, RILPL2, RIMS1,
RIN1, RIN2, RIN3, RINL, RNASE3, RNF152, RNF41, RPTOR, RRAGB, RRAGC, RRAGD, RTKN, RUSC2, SGSM1, SGSM2, SGSM3, SH3BP4, SIKE1, SOD1, SORL1, SPHK2, SPTBN1, SRGAP2, STOML2, STRN3,
SYNGAP1, TBC1D20, TBC1D21, TBC1D30, TBC1D7, TMEM127, TNFAIP1, TNPO3, TOX4, TRIOBP, TRIP11, TSC2, ULK1, UNC13B, UNC13D, USP33, USP6NL, VPS9D1, WAS, WASF1, WDR44, WHAMM, XPO4, XPO5, YBX1,
YBX3

Link: http://amigo.geneontology.org/amigo/term/GO:0051020
